# activating transcription factor binding

Organism: Homo sapiens
Source: miEAA, miRPathDB GO Molecular function mature

microRNAs (22):
hsa-miR-34b-5p hsa-miR-2681-5p hsa-miR-6835-3p hsa-miR-138-5p hsa-miR-200b-3p hsa-miR-200c-3p hsa-miR-598-3p hsa-miR-125a-5p hsa-miR-149-5p hsa-miR-6889-5p hsa-miR-200a-3p hsa-miR-206 hsa-miR-140-5p hsa-miR-449a hsa-miR-323a-3p hsa-miR-571 hsa-miR-101-3p hsa-miR-34a-3p hsa-miR-23a-3p hsa-miR-182-5p hsa-let-7f-2-3p hsa-miR-374a-5p
